Gene list: PMC6461666-41598 2019 42445 MOESM2 ESM.xlsx-DYRK1A AbN IgG Rep1-Gene Symbol DYRK1A
Species: Homo sapiens
Database: Enrichr library Rummagene kinases
Study: PMC6461666
Set type: gene sets mined from supplementary tables of open-access papers
Resource: https://rummagene.com/

Genes (377):
ABCE1, ACTB, ACTC1, ACTG1, AGO2, AHNAK, ALB, ALYREF, ARID1A, ATAD3A, ATAD3B, ATAD3C, ATP5F1A, ATXN2, ATXN2L, BAG2, BANF1, BANP, BCLAF1, BCOR, C1QBP, CALM1, CAPN2, CAPRIN1, CAPZA1,
CASC3, CBLL1, CBLL2, CBX4, CCN1, CDC5L, CDK11A, CDK11B, CENPF, CHD2, CHD3, CHTOP, CLINT1, CLTA, CLTC, CPSF1, CPSF2, CPSF3, CPSF4, CTTN, DCAF7, DCP1A, DDX1, DDX17, DDX21,
DDX24, DDX3X, DDX5, DDX50, DDX6, DHX30, DHX36, DHX9, DIDO1, DPF2, DPY30, DSP, DYNLL1, DYRK1A, EBNA1BP2, ECHS1, EEF1A1, EEF1A1P5, EIF3A, EIF3D, EIF3H, EIF3I, EIF4A3, EIF4B, EIF4G1,
EIF4H, ELAVL1, ENAH, EPPK1, ERH, EWSR1, EYA3, FAM117B, FAM120A, FAM193B, FAM53C, FARSA, FBL, FERMT2, FIP1L1, FLNA, FMR1, FTSJ3, FUS, FXR1, FXR2, G3BP1, G3BP2, GAPVD1, GLYR1,
GNL3, H1-1, H1-2, H1-4, H1-5, HCFC1, HJURP, HMG20A, HNRNPA0, HNRNPA1, HNRNPA1L2, HNRNPA1L3, HNRNPA2B1, HNRNPA3, HNRNPAB, HNRNPC, HNRNPCL1, HNRNPCL2, HNRNPCL4, HNRNPD, HNRNPDL, HNRNPF, HNRNPH1, HNRNPH2, HNRNPK,
HNRNPL, HNRNPM, HNRNPR, HNRNPU, HNRNPUL1, HNRNPUL2, HP1BP3, HSP90AB1, HSP90AB3P, HSPA1A, HSPA5, HSPA8, HSPA9, HSPD1, IGF2BP1, IGF2BP3, ILF2, ILF3, INA, KCTD3, KHDRBS1, KIF23, KIF2A, KIF5B, KLC1,
KPNA3, KPNA4, LARP1, LARP4, LDHA, LMO7, LSM12, LUZP1, LYAR, MAP1B, MAP7, MAP7D1, MATR3, MEIS1, MEPCE, MKI67, MRM3, MRPS27, MYH10, MYH9, MYL12A, MYL12B, MYL9, NCAPH, NGDN,
NKRF, NKTR, NOC3L, NOP2, NPM1, NUCLEOLIN, NUFIP2, NUMA1, NUP35, OCIAD1, OFD1, PABPC1, PABPC3, PABPC4, PALLD, PBRM1, PBX1, PCBP2, PCMT1, PCNP, PGAM5, PLEC, PNN, POLDIP3, POP1,
PPHLN1, PRDX1, PRDX5, PRPF19, PRRC2C, PWP1, RACGAP1, RALY, RAN, RBBP4, RBBP7, RBM14, RBM14-RBM4, RBM28, RBM4, RBM6, RBMS1, RBMX, RCN2, RNF114, RNF169, RNPS1, RPL10A, RPL11, RPL12,
RPL13, RPL13A, RPL14, RPL15, RPL17, RPL18, RPL18A, RPL19, RPL21, RPL22, RPL23, RPL23A, RPL24, RPL26, RPL26L1, RPL27, RPL27A, RPL28, RPL29, RPL3, RPL30, RPL31, RPL32, RPL34, RPL35A,
RPL36, RPL37A, RPL37AP8, RPL4, RPL5, RPL6, RPL7, RPL7A, RPL8, RPL9, RPLP0, RPLP0P6, RPLP1, RPLP2, RPS11, RPS12, RPS13, RPS14, RPS15, RPS15A, RPS16, RPS17, RPS18, RPS19, RPS2,
RPS20, RPS23, RPS24, RPS25, RPS26, RPS26P11, RPS27, RPS27A, RPS29, RPS3, RPS3A, RPS4X, RPS6, RPS7, RPS8, RRBP1, RRP1B, RSL1D1, RTCB, RTRAF, SACK1H, SAP30BP, SEC13, SEC16A, SERBP1,
SF1, SF3B2, SFN, SKP1, SLC25A5, SLK, SMARCA2, SMARCB1, SMARCC1, SMARCC2, SNRNP200, SNRNP70, SNRPD3, SON, SPATS2, SPATS2L, SPEN, SRP14, SRRM2, SRSF1, SRSF3, SRSF9, SSRP1, STK3, STK4,
SUPT16H, SYNCRIP, TAF15, TARDBP, TBL1XR1, TCF12, TCP1, TDRD3, TECR, TFG, TGFB1I1, THRAP3, TJP1, TJP2, TMPO, TNRC6B, TOP3B, TPM1, TRAF4, TRAF7, TRIM21, TRMT112, TSLIG3A, TUBA1C, TUBA4A,
TUBB, TUBB4A, TUBB4B, TUBB6, TUFM, UBAP2, UPF1, VASP, VIM, VIRMA, WDR33, WTAP, XPNPEP3, XRCC5, XRCC6, YBX1, YBX3, YLPM1, YTHDC2, YWHAE, YWHAQ, YWHAZ, ZBTB1, ZC3H13, ZFR,
ZNF48, ZNF638
